Organism: Homo sapiens
Source: ChEA3, ENCODE ChIP-seq library
Content: genes bound by the factor in one ENCODE ChIP-seq experiment

Putative targets (108):
- H1-5 (H1.5 linker histone, cluster member)
- DUSP6 (dual specificity phosphatase 6)
- B3GALT4 (beta-1,3-galactosyltransferase 4)
- ZNF827 (zinc finger protein 827)
- POU6F1 (POU class 6 homeobox 1)
- SNORD35A (small nucleolar RNA, C/D box 35A)
- PIPOX (pipecolic acid and sarcosine oxidase)
- CCDC85A (coiled-coil domain containing 85A)
- MIR302A (microRNA 302a)
- ZNF536 (zinc finger protein 536)
- CER1 (cerberus 1, DAN family BMP antagonist)
- MIR367 (microRNA 367)
- MIR663A (microRNA 663a)
- MIR663B (microRNA 663b)
- LIN28A (lin-28 RNA binding posttranscriptional regulator A)
- NUP54 (nucleoporin 54)
- ZNF3 (zinc finger protein 3)
- MIR135B (microRNA 135b)
- AXL (AXL receptor tyrosine kinase)
- SCNN1A (sodium channel epithelial 1 subunit alpha)
- MIR3648-1 (microRNA 3648-1)
- CHMP2A (charged multivesicular body protein 2A)
- INO80C (INO80 complex subunit C)
- RFX5 (regulatory factor X5)
- HESX1 (HESX homeobox 1)
- SNORD30 (small nucleolar RNA, C/D box 30)
- SNORD31 (small nucleolar RNA, C/D box 31)
- LINC00273 (long independently transcribed non-coding RNA 273)
- MAP3K12 (mitogen-activated protein kinase kinase kinase 12)
- CACNA2D1 (calcium voltage-gated channel auxiliary subunit alpha2delta 1)
- USP44 (ubiquitin specific peptidase 44)
- ARHGEF12 (Rho guanine nucleotide exchange factor 12)
- PLPP2 (phospholipid phosphatase 2)
- FGFR2 (fibroblast growth factor receptor 2)
- TJP2 (tight junction protein 2)
- MIR302B (microRNA 302b)
- MACROH2A1 (macroH2A.1 histone)
- MIR7-3 (microRNA 7-3)
- MIR7-3HG (MIR7-3 host gene)
- KDM2B (lysine demethylase 2B)
- H4C6 (H4 clustered histone 6)
- SNORD33 (small nucleolar RNA, C/D box 33)
- NPAS4 (neuronal PAS domain protein 4)
- PSMD9 (proteasome 26S subunit, non-ATPase 9)
- MIR130A (microRNA 130a)
- NXPH2 (neurexophilin 2)
- LRRTM3 (leucine rich repeat transmembrane neuronal 3)
- MRPL44 (mitochondrial ribosomal protein L44)
- SNORD34 (small nucleolar RNA, C/D box 34)
- CD68 (CD68 molecule)
- REST (RE1 silencing transcription factor)
- PAM (peptidylglycine alpha-amidating monooxygenase)
- LINC00261 (long independently transcribed non-coding RNA 261)
- RGS9 (regulator of G protein signaling 9)
- MIR4708 (microRNA 4708)
- GSTP1 (glutathione S-transferase pi 1)
- HPD (4-hydroxyphenylpyruvate dioxygenase)
- H1-3 (H1.3 linker histone, cluster member)
- MIR3529 (microRNA 3529)
- CDH8 (cadherin 8)
- HTR5A (5-hydroxytryptamine receptor 5A)
- H2AC20 (H2A clustered histone 20)
- H2AC16 (H2A clustered histone 16)
- RNF43 (ring finger protein 43)
- CLDN4 (claudin 4)
- ZNF664 (zinc finger protein 664)
- LIN28B (lin-28 RNA binding posttranscriptional regulator B)
- DMRT1 (doublesex and mab-3 related transcription factor 1)
- CCDC92 (coiled-coil domain containing 92)
- WDR74 (WD repeat domain 74)
- AKIRIN1 (akirin 1)
- RNU4ATAC (RNA, U4atac small nuclear)
- MYLK3 (myosin light chain kinase 3)
- CLTC (clathrin heavy chain)
- SNORA70 (small nucleolar RNA, H/ACA box 70)
- FZD8 (frizzled class receptor 8)
- SCARNA2 (small Cajal body-specific RNA 2)
- SFRP2 (secreted frizzled related protein 2)
- SNX16 (sorting nexin 16)
- CSMD2 (CUB and Sushi multiple domains 2)
- SNORA67 (small nucleolar RNA, H/ACA box 67)
- IRF2 (interferon regulatory factor 2)
- SSBP2 (single stranded DNA binding protein 2)
- KAT6A (lysine acetyltransferase 6A)
- H2BC21 (H2B clustered histone 21)
- ZC3H10 (zinc finger CCCH-type containing 10)
- ZER1 (zyg-11 related cell cycle regulator)
- MIR7-2 (microRNA 7-2)
- KLF6 (KLF transcription factor 6)
- RPL41 (ribosomal protein L41)
- HEBP2 (heme binding protein 2)
- CXXC4 (CXXC finger protein 4)
- ZNF436 (zinc finger protein 436)
- MIR21 (microRNA 21)
- MIR302C (microRNA 302c)
- MIR302D (microRNA 302d)
- PRDX1 (peroxiredoxin 1)
- MIR3193 (microRNA 3193)
- SCAF4 (SR-related CTD associated factor 4)
- ROR1 (ROR family WNT receptor 1)
- TCF7L1 (transcription factor 7 like 1)
- SNORD22 (small nucleolar RNA, C/D box 22)
- DHRS3 (dehydrogenase/reductase 3)
- TYRO3 (TYRO3 protein tyrosine kinase)
- TRIM38 (tripartite motif containing 38)
- OBI1 (ORC ubiquitin ligase 1)
- ARHGEF19 (Rho guanine nucleotide exchange factor 19)
- TNFRSF11A (TNF receptor superfamily member 11a)

Experiment (factor, cell type, genome): BCL11A H1HESC HG19
